# BHLHA9 (basic helix-loop-helix family member a9)

Organism: Homo sapiens
Source: ChEA3 tissue library, urinary
Content: genes co-expressed with the factor in samples of this tissue

Co-expressed genes (300):
SEPTIN7P4, RP11-552E4.2, RP11-166J5.1, RP6-186E3.1, SEPTIN7P5, AL050303.12, ZFP64P1, RP5-1128N12.2, POM121L3P, RP11-296L22.7, NUTF2P8, RP11-356O22.4, AC002310.13, KSR1P1, FAM90A8, ACTG1P16, KRT18P42, POM121L8P, RPL5P7, HNRNPCL3, FRMD8P1, PIEZO1P2, FEM1AP1, CTD-2033A16.2, RPS2P52,
HNRNPFP1, CEP57L1P1, CCT6P4, RP11-713C19.2, RP11-496I2.4, HMGB1P48, KRT18P25, HOMER2P2, AC006538.4, AC098826.4, RBM20, RP5-827C21.1, KCNJ18, RP11-377D9.1, RP11-274J15.2, FAM90A9, LPCAT2BP, RPL21P127, RP11-296P7.4, MRPS21P6, BCAR1P1, NHP2P2, ESRRAP1, BCLAF1P1, PRR18,
ZNF598, FAM90A16, RP11-533F5.2, NBPF13P, AC127383.1, AC009299.5, RP11-552O4.2, ADIPOR1P2, RPL7AP73, FAM90A3, AC092170.1, RP11-41L14.1, RP5-837M10.1, BICC1, RP11-361F15.5, PKD1P6, MKNK2P1, AC090958.1, PGGT1BP2, ZNF807P, CDC42SE1, RP11-6K23.1, DNAJB5P1, ZNF703, RP11-227D13.2,
GJD2, GBP1P1, ALG1L14P, RP11-467L19.11, EIF4BP8, HNRNPCL4, PKNOX2, RP3-469D22.1, NBPF17P, OSTF1P1, AC002069.5, RNPS1P1, RPS2P45, CCT7P2, HSPA8P8, ZNF574, SLC25A1P3, EIF4A1P7, EEF1A1P2, RP11-463C8.4, NXT1P1, RP11-710M11.1, FKBP4P6, NUP210P1, GSC2,
RP11-83J16.1, RP5-1107A17.2, RP11-405A12.1, LMTK1, FAM90A14, AC011530.4, XRCC6P2, FRG2EP, PPIAP25, AJM1, NF1P7, GBX2, RP1-309K20.6, RP11-51L5.3, FOXD1, ANP32D, HMX1, VRK3, UBL4B, RPL3P10, AC037459.4, WBP1LP6, KRT18P17, FAM90A5, CHCHD2P6,
KRT18P8, RP11-1H8.4, TOX4P1, RPSAP10, AKR1D1P1, RP11-366M4.1, LRFN1, RPL4P5, INSM1, NPM1P14, RP11-395C17.1, FEM1AP2, RP11-333A23.2, ERICH3, ATP5F1AP3, KRT8P23, ZSCAN5C, RP11-276H19.4, KRT8P13, AC011406.2, HNRNPA1P47, ACTBP8, EEF1GP4, GRIN3B, FBXL19,
CTD-2194F4.2, AC002310.11, CAPN15, RP11-261C10.8, EPHA8, RPL7P54, RP11-2C24.5, POM121L4P, TMEM161BP1, PPP1R26P1, GNG13, RP11-90H3.1, RP11-388M20.7, EIF4BP9, RP11-92K2.2, CTD-2345M20.2, SKI, ZXDA, FAM90A4P, PGAM1P9, FEV, RP3-341D10.1, AC003006.7, CTB-33G10.1, SCAF1,
FOXB1, CTU1, FOXO3B, CICP20, NPIPB7, UTF1, RPL32P31, MARK2P9, RPS24P13, TBPL2, AP000354.2, YBX3P1, DDX3P3, AC006195.2, SCAND3, CASKIN1, KRT8P30, CICP2, DUS3L, RPL17P44, GAPDHP1, ATF4P4, AC130360.8, RPL7P47, RP11-54F2.1,
RP11-274J2.1, PBX2P1, FCGR2A, TUBBP1, AC093698.1, RPL9P18, KCNK9, TIGD5, RSPH6A, GUCA1B, TMEM240, TNRC18P3, RP11-174F8.1, MAP3K10, SETD1B, AC012493.1, RP11-638L3.4, AC021016.7, MKRN4P, METTL8P1, CTD-2384B9.1, MAPK8IP2, PRR12, HMGB2P1, ZNF282,
METRN, RP11-467L19.8, NTN3, URB2, RGS9BP, CTD-2207O23.3, RP11-424C20.2, PRELID3BP6, NF1P5, BRD9P2, GPSM1, RP11-278L15.6, TLX1, KRT8P7, SMIM45, ARHGDIA, FBXL14, AC012354.8, RP11-561B11.1, TPSG1, RP11-597A11.4, ZNF787, RP11-476M19.1, ATP1A3, ZNF37CP,
RP11-447H19.1, RP11-627K11.1, NOXO1, PAK4, APC2, SH2B2, CDCP2, AC129492.1, TNRC18, MBD3, HNRNPA1P50, CDC42P3, GAPDHP2, FSCN1P1, P2RY11, SKOR1, OR7E148P, LKAAEAR1, SOCS7, SPHAR, CTD-2571E19.3, CBARP, FZD8, DRD4, ZNF646,
LRP3, VGF, RPL27AP5, TESK1, NTF6A, PDLIM1P1, CTB-14A14.2, TMEM200C, DYNC1I2P1, RPSAP61, CORO7-PAM16, AC007969.5, HSP90AA4P, GJC2, CNNM1, FASTK, RP11-384B12.3, PARP1P1, CTC-559E9.9, TUBB8P4, SDK2, RPL12P37, KIF4B, RP11-419L20.2, RP11-536P16.5
